Gene list: hsa-miR-323b-3p
Species: Homo sapiens
Database: Harmonizome dataset TargetScan Predicted Conserved microRNA Targets
Link: http://www.targetscan.org/cgi-bin/targetscan/vert_70/targetscan.cgi?mirg=hsa-miR-323b-3p
Set type: microRNA
Association: target gene-microRNA associations predicted using conserved miRNA seed sequences
Measurement: association by computational motif search

Genes (166):
NID1, YTHDF2, NEO1, OLFML2B, RBM24, ERRFI1, TFCP2, RNF13, ASXL1, CRIM1, BAZ1A, SORCS1, TMEM174, RAP1B, ZBTB46, RUNDC3A, RBSN, KIAA1671, TENM1, FRMD4B, NRIP1, CADM1, USP6, NUS1, YME1L1,
CBX5, TRIM67, MXD1, ACAN, ULK2, PTAR1, CASD1, GABBR2, PKD1, SERBP1, BLTP3A, NECAP1, NYAP2, SMARCD1, PPM1A, CNOT1, MBNL1, PML, SENP6, ATG4C, COTL1, BTF3L4, PPM1E, DDX3X, NOVA1,
SRSF2, AK4, ZNF436, AGFG1, ZC3H6, NBEA, CALM1, FOXJ2, FBXO33, TMSB4X, FBXO11, TMSB4XP8, H3-3A, TMEM170B, TSC22D3, SINHCAF, ZNF322, QKI, LYPLA2, NFAT5, MFN2, TFAP2B, CD44, RANBP10, FOXP2,
CSNK1E, HOXA3, U2SURP, ERF, PRRG1, IREB2, BTG3, TET3, RUSC2, COPS2, ZNF516, SETD6, HERC2, LTN1, KLF6, HES1, TMEM71, GPR85, CPEB2, TNRC6B, BDNF, SPRING1, THBD, TMEM167A, CBLL1,
GLIS3, ZBTB8A, CCAR2, EPC2, ANTXR2, MMGT1, PITPNB, USP12, INSIG1, PCLAF, PKNOX1, SNRK, TMEM184B, CSMD3, LIMS1, STRN, SOX12, IPO7, RAB1A, ABCD1, NFIB, VCAN, PIK3C2B, TSHZ2, ARSB,
SMC1A, CTDSPL2, HAPSTR1, HS6ST1, ANKRD12, CDK17, STAT5B, PTCH1, VGLL4, RARA, CEACAM1, ADCYAP1, KPNA6, FOXN3, HOMEZ, DYRK2, PUM2, SP3, DLGAP2, GRSF1, SRSF3, CD80, TMEM33, B3GNT9, NCBP3,
RORA, MAFK, AKT2, LIN7C, DCAF7, TBC1D30, CUX1, UBE2QL1, PPP1CB, MLLT6, PGAP1, VGLL3, RMND5A, PPP1R3B, SLC31A1, RBM33
